Organism: Homo sapiens
Source: Rat Genome Database disease ontology annotations
Evidence codes: EXP inferred from experiment; IAGP association of genotype and phenotype

Genes annotated directly (20):
- AHCY (adenosylhomocysteinase): IAGP from ClinVar PMID:25741868
- AMBN (ameloblastin): IAGP from ClinVar PMID:25741868
- ANK2 (ankyrin 2): IAGP from ClinVar
- ARID1B (AT-rich interaction domain 1B): IAGP from ClinVar PMID:23929686
- ATRX (ATRX chromatin remodeler): IAGP from ClinVar PMID:25741868
- BAP1 (BRCA1 associated deubiquitinase 1): IAGP from ClinVar
- BRAF (B-Raf proto-oncogene, serine/threonine kinase): IAGP PMID:25490715
- DDX3X (DEAD-box helicase 3 X-linked): IAGP from ClinVar PMID:22722829
- DOK7 (docking protein 7): IAGP from ClinVar PMID:16794080; IAGP from ClinVar PMID:16917026
- HIVEP2 (HIVEP zinc finger 2): IAGP from ClinVar
- KAT6A (lysine acetyltransferase 6A): IAGP from ClinVar PMID:25741868
- MTAP (methylthioadenosine phosphorylase): EXP from CTD PMID:19578365
- PGM1 (phosphoglucomutase 1): IAGP from ClinVar PMID:19625727
- PIK3CA (phosphatidylinositol-4,5-bisphosphate 3-kinase catalytic subunit alpha): IAGP from ClinVar PMID:15647370
- PLA2G6 (phospholipase A2 group VI): EXP from CTD PMID:19578365
- PQBP1 (polyglutamine binding protein 1): IAGP from ClinVar PMID:28492532
- PTEN (phosphatase and tensin homolog): IAGP from ClinVar PMID:10866302
- PTPN11 (protein tyrosine phosphatase non-receptor type 11): IAGP from ClinVar PMID:25741868
- SARS2 (seryl-tRNA synthetase 2, mitochondrial): IAGP from ClinVar PMID:17576681; IAGP from ClinVar PMID:25741868
- SOS1 (SOS Ras/Rac guanine nucleotide exchange factor 1): IAGP from ClinVar PMID:25741868

Shown not to apply (1):
- BRAF : no association, IAGP PMID:14984580

Further genes annotated to more specific terms (46):
- DYNC1H1 (dynein cytoplasmic 1 heavy chain 1)
- POT1 (protection of telomeres 1)
- CHD2 (chromodomain helicase DNA binding protein 2)
- NRAS (NRAS proto-oncogene, GTPase)
- GNAQ (G protein subunit alpha q)
- ACP5 (acid phosphatase 5, tartrate resistant)
- GNA11 (G protein subunit alpha 11)
- EED (embryonic ectoderm development)
- LRRC56 (leucine rich repeat containing 56)
- GLMN (glomulin)
- PIEZO2 (piezo type mechanosensitive ion channel component 2)
- NF1 (neurofibromin 1)
- CHD4 (chromodomain helicase DNA binding protein 4)
- ACTB (actin beta)
- STXBP1 (syntaxin binding protein 1)
- SLC16A2 (solute carrier family 16 member 2)
- KCNH1 (potassium voltage-gated channel subfamily H member 1)
- IGF1R (insulin like growth factor 1 receptor)
- KDM5B (lysine demethylase 5B)
- STK11 (serine/threonine kinase 11)
- SNRNP200 (small nuclear ribonucleoprotein U5 subunit 200)
- GNPTAB (N-acetylglucosamine-1-phosphate transferase subunits alpha and beta)
- PIK3R1 (phosphoinositide-3-kinase regulatory subunit 1)
- HRAS (HRas proto-oncogene, GTPase)
- SMPD1 (sphingomyelin phosphodiesterase 1)
- SLC26A3 (solute carrier family 26 member 3)
- USP9X (ubiquitin specific peptidase 9 X-linked)
- ADAMTS2 (ADAM metallopeptidase with thrombospondin type 1 motif 2)
- KRAS (KRas proto-oncogene, GTPase)
- KCNQ5 (potassium voltage-gated channel subfamily Q member 5)
- FGFR3 (fibroblast growth factor receptor 3)
- PTCH1 (patched 1)
- SYP (synaptophysin)
- SMC1A (structural maintenance of chromosomes 1A)
- ANKRD11 (ankyrin repeat domain 11)
- IRF2BPL (interferon regulatory factor 2 binding protein like)
- H1-4 (H1.4 linker histone, cluster member)
- FMO3 (flavin containing dimethylaniline monoxygenase 3)
- TEK (TEK receptor tyrosine kinase)
- CD3G (CD3 gamma subunit of T-cell receptor complex)
- PHIP (PHIP subunit of CUL4-Ring ligase complex)
- NEK9 (NIMA related kinase 9)
- SUZ12 (SUZ12 polycomb repressive complex 2 subunit)
- COL7A1 (collagen type VII alpha 1 chain)
- CDKN2A (cyclin dependent kinase inhibitor 2A)
- VARS2 (valyl-tRNA synthetase 2, mitochondrial)

Disease: Nevus
A circumscribed stable malformation of the skin and occasionally of the oral mucosa, which is not due to external causes and therefore presumed to be of hereditary origin.
Identifier: DOID:9002969
Synonyms: Nevi; Skin Mole; Skin Moles
Parent terms: is a Nevi and Melanomas
Child terms with annotated genes: CLOVES syndrome (3); epidermal nevus (11); linear nevus sebaceous syndrome (4); dysplastic nevus syndrome (4); Becker Nevus Syndrome (1); Pigmented Nevus (34); Nevus Comedonicus (1)
